microRNA set: LANCL1
Species: Homo sapiens
Database: miEAA, NPInter mature

microRNAs (122):
hsa-miR-3202 hsa-miR-376c-3p hsa-miR-609 hsa-miR-29b-2-5p hsa-miR-548j-5p hsa-miR-548d-3p hsa-miR-337-3p hsa-miR-495-3p hsa-miR-548a-5p hsa-miR-641 hsa-miR-3165 hsa-miR-1303 hsa-miR-2052 hsa-miR-516b-3p hsa-miR-195-3p hsa-miR-548w hsa-miR-22-3p hsa-miR-556-3p hsa-miR-670-3p hsa-miR-493-3p hsa-miR-4307 hsa-miR-580-3p hsa-miR-200a-3p hsa-miR-519c-3p hsa-miR-498-5p
hsa-miR-216a-3p hsa-miR-1227-3p hsa-miR-1972 hsa-miR-568 hsa-miR-570-3p hsa-miR-30a-3p hsa-miR-483-3p hsa-miR-7-2-3p hsa-miR-551b-3p hsa-miR-516a-3p hsa-miR-373-3p hsa-miR-218-2-3p hsa-miR-23b-3p hsa-miR-548h-5p hsa-miR-590-3p hsa-miR-802 hsa-miR-526b-3p hsa-miR-559 hsa-miR-204-5p hsa-miR-548o-3p hsa-miR-628-3p hsa-miR-1261 hsa-miR-200b-3p hsa-miR-183-3p hsa-miR-924
hsa-miR-4287 hsa-miR-96-3p hsa-miR-7-1-3p hsa-miR-29a-3p hsa-miR-146a-3p hsa-miR-147a hsa-miR-1179 hsa-miR-141-3p hsa-miR-548c-3p hsa-miR-616-3p hsa-miR-29c-3p hsa-miR-586 hsa-miR-629-3p hsa-miR-513a-3p hsa-miR-1260a hsa-miR-936 hsa-miR-548b-3p hsa-miR-532-3p hsa-miR-135a-5p hsa-miR-548u hsa-miR-429 hsa-miR-485-3p hsa-miR-759 hsa-miR-519a-3p hsa-miR-567
hsa-miR-577 hsa-miR-187-3p hsa-miR-1262 hsa-miR-548i hsa-miR-409-3p hsa-miR-2053 hsa-miR-219a-2-3p hsa-miR-601 hsa-miR-1269a hsa-miR-211-5p hsa-miR-3170 hsa-miR-4263 hsa-miR-148b-3p hsa-miR-875-3p hsa-miR-3133 hsa-miR-23a-3p hsa-miR-518c-3p hsa-miR-618 hsa-miR-921 hsa-miR-145-3p hsa-miR-138-2-3p hsa-miR-1323 hsa-miR-656-3p hsa-miR-3174 hsa-miR-200c-3p
hsa-miR-3163 hsa-miR-3168 hsa-miR-617 hsa-miR-30e-3p hsa-miR-2054 hsa-miR-203a-3p hsa-miR-1299 hsa-miR-1244 hsa-miR-338-3p hsa-miR-554 hsa-miR-520g-3p hsa-miR-545-3p hsa-miR-4282 hsa-miR-668-3p hsa-miR-130a-3p hsa-miR-760 hsa-miR-589-3p hsa-miR-146b-3p hsa-miR-548n hsa-miR-660-5p hsa-miR-302f hsa-miR-26a-2-3p
